Thrombocythemia 3
Homo sapiens, Rat Genome Database disease ontology annotations

Identifier: DOID:9004276
Synonyms: THCYT3; THROMBOCYTOSIS 3
Parent terms: is a thrombocytosis
Evidence codes: IAGP association of genotype and phenotype

Genes annotated directly (1):
- JAK2 (Janus kinase 2): IAGP from OMIM
